Organism: Homo sapiens
Source: Enrichr library lncHUB lncRNA Co-Expression
Set type: genes whose expression correlates most with the named gene across public RNA-seq samples
Resource: https://amp.pharm.mssm.edu/lnchub/

Genes (100):
- ABCC8 (ATP binding cassette subfamily C member 8)
- ABHD15 (abhydrolase domain containing 15)
- ADAMTSL2 (ADAMTS like 2)
- ADGRF3 (adhesion G protein-coupled receptor F3)
- ARX (aristaless related homeobox)
- ASB16 (ankyrin repeat and SOCS box containing 16)
- ASXL3 (ASXL transcriptional regulator 3)
- AVPR1B (arginine vasopressin receptor 1B)
- BAIAP3 (BAI1 associated protein 3)
- C12orf75 (chromosome 12 open reading frame 75)
- C22orf42 (chromosome 22 open reading frame 42)
- CALY (calcyon neuron specific vesicular protein)
- CEP126 (centrosomal protein 126)
- CFC1 (cryptic, EGF-CFC family member 1)
- CFC1B (cryptic, EGF-CFC family member 1B)
- CNIH2 (cornichon family AMPA receptor auxiliary protein 2)
- CNTN5 (contactin 5)
- CRYBA2 (crystallin beta A2)
- DEPP1 (DEPP autophagy regulator 1)
- DMRT2 (doublesex and mab-3 related transcription factor 2)
- EBF2 (EBF transcription factor 2)
- EDN3 (endothelin 3)
- EMC10 (ER membrane protein complex subunit 10)
- ERO1B (endoplasmic reticulum oxidoreductase 1 beta)
- F10 (coagulation factor X)
- FFAR1 (free fatty acid receptor 1)
- FKBP11 (FKBP prolyl isomerase 11)
- FKBP2 (FKBP prolyl isomerase 2)
- FSTL4 (follistatin like 4)
- FYB2 (FYN binding protein 2)
- G6PC2 (glucose-6-phosphatase catalytic subunit 2)
- GCG (glucagon)
- GCK (glucokinase)
- GIPR (gastric inhibitory polypeptide receptor)
- GNAI1 (G protein subunit alpha i1)
- GPR119 (G protein-coupled receptor 119)
- GPR142 (G protein-coupled receptor 142)
- GPR148 (G protein-coupled receptor 148)
- GPR179 (G protein-coupled receptor 179)
- HAP1 (huntingtin associated protein 1)
- HMGCLL1 (3-hydroxy-3-methylglutaryl-CoA lyase like 1)
- IL4 (interleukin 4)
- ISL1 (ISL LIM homeobox 1)
- KCNA5 (potassium voltage-gated channel subfamily A member 5)
- KCNH6 (potassium voltage-gated channel subfamily H member 6)
- KCNK16 (potassium two pore domain channel subfamily K member 16)
- KCNMB2 (potassium calcium-activated channel subfamily M regulatory beta subunit 2)
- KLHL3 (kelch like family member 3)
- LRP11 (LDL receptor related protein 11)
- LY6H (lymphocyte antigen 6 family member H)
- MAFB (MAF bZIP transcription factor B)
- MAN1A1 (mannosidase alpha class 1A member 1)
- MARCHF4 (membrane associated ring-CH-type finger 4)
- MBOAT4 (membrane bound ghrelin O-acyltransferase MBOAT4)
- MOB1B (MOB kinase activator 1B)
- MRLN (myoregulin)
- MSANTD1 (Myb/SANT DNA binding domain containing 1)
- MTUS2 (microtubule associated scaffold protein 2)
- NAA20 (N-alpha-acetyltransferase 20, NatB catalytic subunit)
- NEURL1 (neuralized E3 ubiquitin protein ligase 1)
- NEUROD1 (neuronal differentiation 1)
- NOL4 (nucleolar protein 4)
- OR13A1 (olfactory receptor family 13 subfamily A member 1)
- PAX6 (paired box 6)
- PCLO (piccolo presynaptic cytomatrix protein)
- PELI3 (pellino E3 ubiquitin protein ligase family member 3)
- POPDC3 (popeye domain cAMP effector 3)
- POU6F2 (POU class 6 homeobox 2)
- PRSS35 (serine protease 35)
- PTPRN (protein tyrosine phosphatase receptor type N)
- PTPRN2 (protein tyrosine phosphatase receptor type N2)
- QPCT (glutaminyl-peptide cyclotransferase)
- RFX6 (regulatory factor X6)
- RGS9 (regulator of G protein signaling 9)
- RIMBP2 (RIMS binding protein 2)
- SAMD3 (sterile alpha motif domain containing 3)
- SCAMP1 (secretory carrier membrane protein 1)
- SCG5 (secretogranin V)
- SCGN (secretagogin, EF-hand calcium binding protein)
- SERTM1 (serine rich and transmembrane domain containing 1)
- SLC22A17 (solute carrier family 22 member 17)
- SLC30A8 (solute carrier family 30 member 8)
- SLC35F3 (solute carrier family 35 member F3)
- SLC35F4 (solute carrier family 35 member F4)
- SPC25 (SPC25 component of NDC80 kinetochore complex)
- SSTR3 (somatostatin receptor 3)
- SURF4 (surfeit 4)
- SVOP (SV2 related protein)
- TMED8 (transmembrane p24 trafficking protein family member 8)
- TMEM236 (transmembrane protein 236)
- TMEM260 (transmembrane protein 260)
- TMEM63C (transmembrane protein 63C)
- TP53I13 (tumor protein p53 inducible protein 13)
- TSHB (thyroid stimulating hormone subunit beta)
- TTR (transthyretin)
- TUSC3 (tumor suppressor candidate 3)
- UCN3 (urocortin 3)
- VWA7 (von Willebrand factor A domain containing 7)
- WNT4 (Wnt family member 4)
- ZNF831 (zinc finger protein 831)

Gene list: LINC02261
